abdominal musculature
Danio rerio, ZFIN single-gene phenotypes, by affected structure or process

Trunk musculature that is located in ventral wall of abdomen.

Identifier: ZFA:0001327
Parent terms: is a trunk musculature
Aspect: zebrafish anatomy

Genes whose perturbation gives this phenotype (1):
- tbx4 (T-box transcription factor 4): (absent) WT + CRISPR1-tbx4 ZDB-PUB-161216-11
